Organism: Gallus gallus
Source: Gene Ontology annotations
Aspect: molecular function
Evidence codes: IBA biological aspect of ancestor; IEA electronic annotation

Genes annotated directly (2):
- TOR1A (torsin family 1 member A): enables, IBA; IEA
- PLEKHM2 (pleckstrin homology and RUN domain containing M2): enables, IBA; IEA

Genes annotated directly: enables, IEA (17):
AP1AR, AP1G1, ARHGEF10, CLSTN1, CROCC, KCNC1, KIF18B, KIF1BP, KIFAP3, KTN1, MAP7D2, MAPK8IP1, NEK6, PRC1, RAB7L1, SHTN1, TTBK2

Genes annotated directly: enables, IBA (7):
- MAPK8IP3 (mitogen-activated protein kinase 8 interacting protein 3)
- LOC417192
- KLC2
- TOR1B (torsin family 1 member B)
- IFT88 (intraflagellar transport 88)
- KLC1
- SYNE2 (spectrin repeat containing nuclear envelope protein 2)

GO term: kinesin binding
Interacting selectively and non-covalently and stoichiometrically with kinesin, a member of a superfamily of microtubule-based motor proteins that perform force-generating tasks such as organelle transport and chromosome segregation.
Identifier: GO:0019894
Parent terms: is a cytoskeletal protein binding
